P4HA1
Homo sapiens, miEAA, miRTarBase mature

microRNAs (7):
- hsa-miR-122-5p
- hsa-miR-877-3p
- hsa-miR-941
- hsa-miR-145-5p
- hsa-miR-335-5p
- hsa-miR-30e-5p
- hsa-miR-320a-3p
